Relations of Homo sapiens N4BP3 in curated interaction databases, through Pathway Commons

N4BP3 interacts with ANLN (BioGRID) [PMID 31586073]; BPNT2 (IntAct/BioGRID) [PMID 30021884]; CAPZA2 (IntAct/BioGRID) [PMID 26496610]; CCDC146 (IntAct/BioGRID) [PMID 32296183]; CCDC17 (IntAct/BioGRID) [PMID 32296183]; CEP43 (IntAct/BioGRID) [PMID 26496610]; CNKSR3 (IntAct/BioGRID) [PMID 32296183]; CTDSP2 (IntAct/BioGRID) [PMID 32296183]; DTX2 (BioGRID) [PMID 35198878]; DYNLL1 (IntAct/BioGRID) [PMID 26496610]; ECT2 (BioGRID) [PMID 31586073]; ENKD1 (IntAct/BioGRID) [PMID 32296183]; ESR1 (IntAct/BioGRID) [PMID 31527615]; FGF4 (BioGRID) [PMID 33961781]; FXR1 (IntAct/BioGRID) [PMID 21653829]; GTSE1 (IntAct/BioGRID) [PMID 26496610]; HNRNPH1 (BioGRID) [PMID 26760575]; KAT2B (BioGRID) [PMID 35848906]; KIF14 (BioGRID) [PMID 31586073]; KIF20A (BioGRID) [PMID 31586073]; KIF7 (IntAct/BioGRID) [PMID 26496610]; LMO4 (IntAct/BioGRID) [PMID 32296183]; MAVS (BioGRID) [PMID 34880843]; MYO5C (IntAct/BioGRID) [PMID 26496610]; NEDD4 (BioGRID/HPRD) [PMID 11717310].
N4BP3 interacts with NTAQ1 (IntAct/BioGRID) [PMID 32296183]; OVOL2 (BioGRID) [PMID 35896951]; PNMA2 (BioGRID) [PMID 33961781]; PRR35 (IntAct/BioGRID) [PMID 32296183]; RFC5 (IntAct/BioGRID) [PMID 32296183]; RIGI (BioGRID) [PMID 34880843]; RNF41 (IntAct/BioGRID) [PMID 26496610, 32296183]; RUSC1 (IntAct/BioGRID) [PMID 32296183]; SDCBP (IntAct/BioGRID) [PMID 32296183]; SFN (IntAct/BioGRID) [PMID 36931259]; SHANK3 (IntAct/BioGRID) [PMID 21653829]; SIPA1L2 (BioGRID) [PMID 33961781]; SMURF2 (BIND) [PMID 15231748]; SPG21 (IntAct/BioGRID) [PMID 32296183]; UBASH3A (IntAct/BioGRID) [PMID 32296183]; UNC119 (BioGRID) [PMID 33961781]; USP20 (IntAct/BioGRID) [PMID 19615732]; XPO1 (BioGRID) [PMID 26673895]; YWHAB (IntAct/BioGRID) [PMID 28514442, 33961781, 35271311, 36931259]; YWHAE (IntAct/BioGRID) [PMID 35271311, 36931259]; YWHAG (IntAct/BioGRID/HPRD) [PMID 15324660, 28514442, 33961781, 35271311, 36931259]; YWHAH (IntAct/BioGRID) [PMID 28514442, 33961781, 36931259]; YWHAQ (IntAct/BioGRID) [PMID 36931259]; YWHAZ (IntAct/BioGRID) [PMID 35271311, 36931259].